Gene list: opisthorchiasis
Species: Homo sapiens
Database: Harmonizome dataset DISEASES Text-mining Gene-Disease Association Evidence Scores
Description: A parasitic helminthiasis infectious disease that involves parasitic infection of the liver, pancreas and gall bladder by Opisthorchis viverrini or Opisthorchis felineus. The symptoms include dyspepsia, abdominal pain, diarrhea, constipation, hepatomegaly, cholangitis, cholecystitis, and chlolangiocarcinoma. (Human Disease Ontology, DOID_13768)
Set type: disease
Association: gene-disease associations from automated text-mining of biomedical literature
Measurement: association by text-mining

Genes (66):
- SKI (SKI proto-oncogene)
- INTS9 (integrator complex subunit 9)
- EPGN (epithelial mitogen)
- STRBP (spermatid perinuclear RNA binding protein)
- TSPAN2 (tetraspanin 2)
- CTSF (cathepsin F)
- OSBPL7 (oxysterol binding protein like 7)
- RBBP9 (RB binding protein 9, serine hydrolase)
- BMP8B (bone morphogenetic protein 8b)
- ANGPTL6 (angiopoietin like 6)
- TPPP (tubulin polymerization promoting protein)
- CYP2A6 (cytochrome P450 family 2 subfamily A member 6)
- CD79A (CD79a molecule)
- MPG (N-methylpurine DNA glycosylase)
- LGMN (legumain)
- ALPG (alkaline phosphatase, germ cell)
- ALPP (alkaline phosphatase, placental)
- ALPL (alkaline phosphatase, biomineralization associated)
- CFP (complement factor properdin)
- FRY (FRY microtubule binding protein)
- OSBPL8 (oxysterol binding protein like 8)
- PPIG (peptidylprolyl isomerase G)
- OSBP2 (oxysterol binding protein 2)
- GGT1 (gamma-glutamyltransferase 1)
- ACOT13 (acyl-CoA thioesterase 13)
- HBD (hemoglobin subunit delta)
- CTSB (cathepsin B)
- USF2 (upstream transcription factor 2, c-fos interacting)
- PRDX6 (peroxiredoxin 6)
- RECK (reversion inducing cysteine rich protein with kazal motifs)
- THRA (thyroid hormone receptor alpha)
- HBB (hemoglobin subunit beta)
- IL2RG (interleukin 2 receptor subunit gamma)
- SMAD4 (SMAD family member 4)
- CNR1 (cannabinoid receptor 1)
- ARL6IP5 (ARF like GTPase 6 interacting protein 5)
- PLIN1 (perilipin 1)
- MFGE8 (milk fat globule EGF and factor V/VIII domain containing)
- EXT1 (exostosin glycosyltransferase 1)
- THRB (thyroid hormone receptor beta)
- HAND2 (heart and neural crest derivatives expressed 2)
- MTM1 (myotubularin 1)
- AQP1 (aquaporin 1 (Colton blood group))
- SLC17A5 (solute carrier family 17 member 5)
- OSBP (oxysterol binding protein)
- GOT1 (glutamic-oxaloacetic transaminase 1)
- MLN (motilin)
- ANXA1 (annexin A1)
- CASP9 (caspase 9)
- GOT2 (glutamic-oxaloacetic transaminase 2)
- IL6R (interleukin 6 receptor)
- CTSL (cathepsin L)
- AQP2 (aquaporin 2)
- CCR3 (C-C motif chemokine receptor 3)
- GSTA3 (glutathione S-transferase alpha 3)
- MMP9 (matrix metallopeptidase 9)
- GSTA2 (glutathione S-transferase alpha 2)
- GSTA4 (glutathione S-transferase alpha 4)
- HPGDS (hematopoietic prostaglandin D synthase)
- GSTA1 (glutathione S-transferase alpha 1)
- LGALS1 (galectin 1)
- GAST (gastrin)
- LAP3 (leucine aminopeptidase 3)
- TLR4 (toll like receptor 4)
- SAG (S-antigen visual arrestin)
- MIR21 (microRNA 21)
